Organism: Homo sapiens
Source: Harmonizome dataset GeneRIF Biological Term Annotations
Set type: biological term
Association: gene-biological term associations from literature-supported statements describing functions of genes
Measurement: association by literature curation

Genes (115):
ABCA1, ABCB1, ABO, ADAM33, ADAMTS14, ADIPOQ, ADRB2, ALAD, APEX1, APOE, APP, AQP4, ATP7B, AVPR2, BCL2, BCR, BDNF, BRCA1, CCN2, CDC73, CETP, CLEC4M, COMT, CTXN3, CXCL8,
CYP2B6, CYP2C19, CYP2E1, DRD2, EBP, ESR1, F2, F5, FCGR2A, FCGR2B, FCGR3B, FDPS, FGFR1, FGFR2, FGFR3, FLT3, FOXE1, G6PD, GAA, GC, GDF5, GNE, GRIN1, GYPA, GYPB,
HAVCR1, HBA1, HBA2, HBB, HLA-B, HLA-C, HLA-DRB1, HLA-DRB5, HLCS, HRAS, HTR2A, IFNG, IFNGR1, IL10, IL18, IL1B, IL2, ITGAM, KIF1B, KIF3A, KIR3DL1, KIR3DS1, KIT, KRAS, LIPC,
LIPG, LTA, MMP3, MTHFR, MUSK, NFKB1, NPM1, NRAS, NRG1, OGG1, OPCML, POU1F1, PROC, PROCR, PRSS1, RET, SCNN1B, SELP, SETBP1, SLC12A2, SLC22A4, SLC22A5, SLC25A13, SLC26A4, SLC4A1,
SLC6A3, SLC6A4, SLCO1B1, SRD5A2, TBX22, TCF7L2, TGFB1, TNF, TP53, UGT1A1, UGT1A9, UGT2B7, VKORC1, XRCC1, XRCC3

Set: thai
